Organism: Homo sapiens
Source: ChEA3 tissue library, pancreas
Content: genes co-expressed with the factor in samples of this tissue

Co-expressed genes (300):
ARHGEF19, TCF3, RTN4R, CTBP2, EPHB4, CCND1, NACC1, IGF2BP2, TTYH3, UBQLN4, NFE2L3, KHSRP, PRKCSH, CTXN1, TNFRSF10B, RCC2, MARCKSL1, NR2F6, MEX3D, PHLDA1, PTPRF, CDK16, HMGA2, NHSL3, SEPTIN9,
ZNF768, MMP15, ADGRG6, IER5L, RAB34, LIMK1, ETV4, SLC16A13, TCF7L1, CTB-50L17.10, FGFRL1, MEX3A, ECE1, DNAAF5, RNF44, RIPK4, HSPG2, NECTIN2, PEX14, TGIF2, EFNA2, PTBP1, MLLT1, ATXN7L3, PBX2,
COL18A1, CHERP, PRDM16, TMEM123, SSC4D, B4GALT2, DNMBP, CARM1, TCF7L2, PRR5-ARHGAP8, BCORL1, IRS1, ACTG1, DCAF7, LMNB2, ZMYM3, AMMECR1, PRAG1, SAMD1, WIZ, ISYNA1, DBN1, NASP, KRT8, TTLL4,
PLOD1, PRKCI, NHLRC4, EPHA2, SBK1, CYFIP1, MCU, ACSF2, CGN, PCGF2, CBX2, FMNL2, P3H4, IGF2, CDH3, NADK, LEMD1, FBXL19, TOB2, KRT19P1, METRNL, XXYLT1, SLC39A10, MOXD1, EFNA4,
PRR11, MORC2, FZD2, TANC1, LMNB1, KRT18, FBXW9, ZBTB42, TSPAN14, SIX4, CCNJL, RTKN, NRG3, WFDC2, PYGB, MAZ, FKBP10, KRT19, CLDN6, IFT140, SLFN13, CDR2L, SCAMP4, LARP4B, CANT1,
MOGS, UHRF1, KIF18B, CD276, HYAL2, RBM10, PPP1R26, GIPC1, COLGALT1, GPC4, AKAP1, FAM222B, SMARCD2, PRMT2IP, RBBP8NL, PLPPR3, CLDN4, TRAP1, SEMA6B, ZNF703, AGRN, PELP1, TAF6, FOXK2, NSD2,
EPHB2, NYNRIN, DDAH2, TBC1D16, ASAP2, TTYH1, ARID3B, PRRG1, DAZAP1, VASP, ORAI1, MYADM, MEN1, ZFP36L2, MYO1C, HCFC1, LYPLA2, SMAD3, FGD6, IGSF3, EFNA3, SFRP1, TOP2A, RIBC2, CCDC68,
GGN, HNRNPA0, EFTUD2, FBLN1, WNK2, ARHGAP39, GATA4, TUBB4A, MGAT4B, HPCAL1, LRRC45, XYLT2, ZC3H18, SIX5, GAS2L3, NLGN2, PLEKHG6, CPTP, PLCXD1, LINC00265-2P, SMARCA4, TSPAN15, SHH, POLE, PGAP6,
ERF, CTD-2575K13.6, AFAP1, BCL9L, IGF2BP3, PLOD3, FZD7, LBX2, NPEPPS, KDM5B, CCDC120, SLC29A2, ZNF837, TESMIN, FGFR4, SLC16A3, MOV10, SPRY1, KAZALD1, ADAMTS7, PATZ1, RP11-80H5.5, GJC1, CARD10, PTMS,
OR2I1, BCAN, EZH2, SLC22A31, SMAD6, ACTMAP, PDGFB, TRIM28, HEXIM1, SHANK2, CAMKK2, HIP1, KIF11, MYO18A, ASXL1, PABPC1, SMC4, CTPS2, ZBTB45, DYRK1B, HABP2, PLK4, ENTREP3, DHFR, TGIF1,
ILF3, ANKRD13B, NXN, TMEM92, LAMB1, MED25, RP11-552F3.12, MIER2, SCAF1, GRB7, JUP, MESTP1, RAVER1, TFAP2A, B4GALNT4, NTN3, CTC-281F24.5, JAG1, ZDHHC9, MGAT3, GALE, CDC42EP1, SLC19A1, SPATS2L, DDX54,
RPAP1, YAP1, TAS1R3, SEMA3C, LRRN1, PARD6G, HOXB6, FSCN2, SHROOM3, WDR27, RHOU, SDF4, POLD1, UBA1, ATAD3A, BTBD2, RYK, KREMEN2, RP11-174O3.1, ANKRD52, DACT2, FRAS1, ANTXR2, PLS3, CEP131

Transcription factor: SOX9 (SRY-box transcription factor 9)
